Gene set: Primary hyperoxaluria type 3
Species: Homo sapiens
Database: Enrichr library Rare Diseases AutoRIF Gene Lists
Set type: genes associated with a disease
Resource: https://amp.pharm.mssm.edu/geneshot/

Genes (49):
CAD, EGF, CIT, RELA, CD44, CX3CR1, HPR, ACE2, CA2, CBL, AGXT, APOE, STRADA, PTX3, IL10, HP, MAK, POLE, HINT1, EGFR, HOGA1, C2, MIF, UOX, GRHPR,
NLRP3, MIP, AGXT2, AGT, ACR, CTNS, DHFR, ANG, SLC26A6, UBC, BORA, CIC, PRX, PTH, TNF, HAO1, PKHD1, EPCAM, LCT, SMN1, SOS2, ABCC8, PTS, CASP3
